Phenotype: Spinocerebellar atrophy
Species: Homo sapiens
Database: Human Phenotype Ontology gene annotations
Description: Atrophy affecting the cerebellum and the spinocerebellar tracts of the spinal cord.
Identifier: HP:0007263
Parent terms: is a Cerebellar atrophy

Genes with this phenotype in their diseases (3):
- ATXN1 (ataxin 1): spinocerebellar ataxia type 1 (OMIM:164400)
- PEX6 (peroxisomal biogenesis factor 6): Autosomal recessive spinocerebellar ataxia-blindness-deafness syndrome (ORPHA:95433, frequent)
- PNPLA6 (patatin like domain 6, lysophospholipase): Boucher-Neuhauser syndrome (OMIM:215470)
